Translation of Structural Proteins_9683701
Homo sapiens, Harmonizome dataset Reactome Pathways 2024

Link: https://reactome.org/PathwayBrowser/#/R-HSA-9683701
Set type: pathway
Association: protein-pathway associations from curated pathways
Measurement: association by literature curation

Genes (29):
CANX, GALNT1, GANAB, GSK3A, GSK3B, MGAT1, MOGS, PARP10, PARP14, PARP16, PARP4, PARP6, PARP8, PARP9, PRKCSH, RPS27A, ST3GAL1, ST3GAL2, ST3GAL3, ST3GAL4, ST6GAL1, ST6GALNAC2, ST6GALNAC3, ST6GALNAC4, SUMO1,
UBA52, UBB, UBC, UBE2I
